Phenotype: ocular albinism
Species: Rattus norvegicus
Database: Rat Genome Database, Mammalian Phenotype annotations
Description: absence of melanin (pigment) production in the eye with identifiable melanocytes present
Identifier: MP:0006159
Parent terms: is a absent eye pigmentation

Genes whose perturbation gives this phenotype (1):
- Oca2 (OCA2 melanosomal transmembrane protein): PMID:16245028
